# USH2 complex (GO:1990696)

Organism: Homo sapiens
Source: miEAA, GO Annotations indirect mature

microRNAs (4):
- hsa-miR-10a-5p
- hsa-miR-124-3p
- hsa-miR-296-3p
- hsa-miR-335-5p
